microRNA set: GGAAUGU
Species: Mus musculus
Database: miEAA, miRBase Seed family mature

microRNAs (4):
mmu-miR-6349, mmu-miR-6382, mmu-miR-1a-3p, mmu-miR-206-3p
